Gene list: GOBP_RESPONSE_TO_LIPOTEICHOIC_ACID
Species: Homo sapiens
Database: MSigDB 2026.2.Hs, GO biological process
Description: response to lipoteichoic acid
Exact source: GO:0070391

Members (8):
CD14, DEFB131A, LBP, MAPK14, RELA, TIRAP, TLR2, TREM2
